microRNA set: PPP1R21
Species: Homo sapiens
Database: miEAA, miRTarBase mature

microRNAs (4):
hsa-miR-218-5p, hsa-miR-4517, hsa-miR-5197-3p, hsa-miR-539-5p
